Organism: Homo sapiens
Source: ChEA3 tissue library, circulatory
Content: genes co-expressed with the factor in samples of this tissue

Co-expressed genes (300):
MC5R OR2K2 TEKT1 SNAPC1 RSAD2 CMPK2 EPHA8 NXF5 SMTNL1 SLC8A2 CEACAM20 DASS-161H22.6 ATP2B3 MX2 OR7E115P IFIT1 ACR NHLH1 IFIT3 HERC6 NLRP9 MX1 SP110 EPSTI1 ERN1
RIGI FAM194C OASL IFIT5 IFIH1 HELZ2 HERC5 FBXO39 USP18 IFI6 TRIM14 SMIM23 USP36 RRH DCLRE1CP1 MIA-RAB4B SRMS OR10J3 DDX60L OAS2 SQSTM1 TRPM1 IFIT2 PNPT1 ISG15
ETV7 OAS3 FUT7 CDC42EP1 GJB4 VWA3A SAMD9 RP11-113K21.3 RTP4 MAJIN RP1-102E24.6 SLC6A13 DTX3L IRF7 HSF5 ABCB11 OAS1 SH2D4B ZRSR2P1 LLNLR-304A6.2 HSD17B3 GNAT1 RPS20P23 RP4-641G12.3 SLC15A3
UNC5CL CD274 LY6G6C IFITM1 IFNA20P RP11-1319K7.1 RP11-195E2.2 NPBWR1 N4BP1 DDX60 GJB5 RP11-476C8.2 TECTA NLGN3 LRIT3 SP6 PARP9 HSD3B2 DHX58 SHFL C16orf96 RP11-362M19.1 PLSCR1 ATP6V1G2-DDX39B CLDN6
PRSS51 PABPC1L2B ZNFX1 GAL3ST1 TEKT5 GPR142 AFF3 ZNF385A KLRG2 BNIP5 NEURL3 STX1A GDF15 ZCCHC2 CTRB2 ZNF697 MTCO2P1 ARL14 ENPP7 TDRD7 SLC12A7 EN2 SLC5A11 PML RP11-108F13.2
PARP10 GH1 CYP1A1 RP11-55J15.2 CCNB3 UGT3A2 SLC25A28 ATE1OSP CTRB1 OOSP1 TRIM25 LMAN1L RP11-1277A3.2 PALM2AKAP2 SAMHD1 MATN1 BHLHA15 GABRR2 RIPOR1 ADAR OR7E26P ATXN1L CMTR1 AMH CPLX3
FBRS PLAC8L1 RNF114 BCAN CORO7-PAM16 PRDM10 ACSM4 PATL1 RP11-694I15.7 CYP21A1P IFI16 WNT8A SERINC4 UBQLNL SPATS2L REM2 EIF2AK2 PYY2 PARP12 RNF213 SLC10A5 RP11-6L6.2 AOC2 EPHA2 SUPT20H
RP5-1055C14.6 SP140L IFNA5 TAP2 ACTRT1 OR52N2 SP100 ZNF296 RRN3 OR52K3P AC017079.3 RP11-17M15.2 FOSL1 MYD88 CSRNP1 SLC35G2 GTPBP1 RP11-1167A19.6 PPP1R15A CDV3 HPX BATF2 OLFM5P OR52K1 KIFC3
XKR7 CANX SURF6 RP11-195E2.1 RP11-466G12.3 PRSS3P4 KCMF1 HSD3BP1 ANO7L1 RP11-169D4.4 FUCA1P1 UNC93B1 BRAP GRIK4 HGFAC RP11-2C24.5 MPL RP4-713B5.2 ATF4 GPATCH1 FNDC8 AP3D1 AKAP17A SHISA5 CLASRP
LY6E PYY CTC-260E6.9 RET NCOR2 GOLGA6B OR52I2 BRPF3 PKD1P6 IL4I1 SYCE2 VSX2 GPN2 TAP1 CRTC3 GMEB2 SRD5A2 STOML1 FBXO6 COL20A1 RP11-126O22.1 ZC3H3 RP11-1348G14.6 IFI44 BNIP3P11
DENND4B OR9A4 HLA-DOB OVGP1 SRP68 CITED2 RBBP6 TMEM62 SPMIP4 OSGIN1 OR52M1 DRICH1 CTD-2555K7.3 GAK TEX2 NOP14 FAM86B2 DHX37 RP11-107C16.2 PLSCR2 LRRC3C HSD3B1 OR6M1 OSBP SAP130
AJUBA ANKLE2 TADA2B FAM186B FERMT3 TRIM22 FAM166AP5 OR9H1 RP11-287D1.3 CFTRP1 OR8C1P TLK2 SLC38A3 CNKSR1 KCNA10 CEP104 TSSK5P BTC NDUFA5P8 RP11-11N6.1 KCNG3 CTC-487M23.8 OR7C2 IFITM3 TLR9

Transcription factor: OLIG2 (oligodendrocyte transcription factor 2)
